GO term: pseudouridine synthase activity
Species: Candida parapsilosis CDC317
Database: Gene Ontology annotations
Description: Catalysis of the reaction: a uridine in RNA = a pseudouridine in RNA. Conversion of uridine in an RNA molecule to pseudouridine by rotation of the C1'-N-1 glycosidic bond of uridine in RNA to a C1'-C5.
Identifier: GO:0009982
Parent terms: is a intramolecular transferase activity
Aspect: molecular function
Evidence codes: IEA electronic annotation

Genes annotated directly (1):
- CPAR2_208710 (uncharacterized protein): enables, IEA
